# mitochondrial inner membrane

Organism: Homo sapiens
Source: Harmonizome dataset GO Cellular Component Annotations 2015
Set type: cellular component

The inner, i.e. lumen-facing, lipid bilayer of the mitochondrial envelope. It is highly folded to form cristae. (Gene Ontology, GO_0005743)

Genes (411):
TIMM44, NDUFC2, MPV17L2, MRPS35, GATM, MRPL12, MRPL47, SLC25A19, PDK4, ACADVL, SHMT2, BDH1, MRPS25, ERAL1, SLC25A37, NIPSNAP1, MYOC, CLPX, MPC2, SDHD, NDUFA1, MRPL44, NDUFS3, ACSL5, MT-CO3,
NDUFV3, MCCC1, NDUFA13, SLC25A24, SLC25A38, SLC25A31, GPD2, MRPL34, DHODH, MRPS21, COX7C, MRPS6, TMEM70, SLC25A35, NDUFS6, MRPL19, DNAJC11, TIMM17A, ABCA12, SDHA, GOT2, TIMM13, ATP5MG, UCP3, NDUFA10,
MRPL20, NDUFS8, SLC25A27, SOD2, MRPL28, FAHD1, VDAC2, LETM1, COQ4, MAOB, GRPEL2, NDUFB6, NDUFB5, MGST1, MRPL16, CPS1, PC, ABCB8, MRS2, MT-ND1, MT-ND6, HSD3B1, MTCH1, MRPL11, MTG2,
MPST, SLC25A10, COX7B, CSDE1, PSEN1, ATAD3B, ATAD3A, MRPL18, SLC25A13, TIMM23, COX5B, NDUFB11, MRPL9, CRAT, ECI1, COX7A2L, MCU, PARL, UCP1, THEM4, MRPS34, RSAD2, TRAP1, CKMT2, MRPL24,
HADH, SLC9B2, RPS3, ATP5PF, HCCS, MRPS24, CHCHD1, MDH2, MTHFD2L, MRPL53, OTC, PRODH2, MRPL50, MT-ND3, MPC1L, SLC25A33, MRPS12, TIMM8A, SLC25A22, LETM2, MRPL23, NDUFV2, MRPL4, KMO, MRPL13,
MRPL10, MRPS7, SLC25A48, SLC25A25, ATP5PB, DNAJC15, LRRK2, MRPL21, NDUFA6, SLC25A18, IMMT, PSEN2, ROMO1, SLC25A23, CNP, HADHA, OCIAD2, NDUFAF3, PRODH, MTARC1, MRPS27, OPA1, TIMM22, ATP5PD, CHDH,
SLC25A45, NDUFC2-KCTD14, SLC25A30, HIGD2A, SLC25A26, MRPL3, NDUFA7, HSD3B2, UQCRFS1, PHB2, CYP11B2, TIMM10B, PTCD3, OMA1, TYMS, SLC25A41, MTG1, MPC1, MRPL33, MRPL43, SLC25A51, NDUFA12, AK2, COX15, TST,
SLC25A32, SLC25A43, ALDH3A2, HERC2, MRPL38, MRPL1, SLC25A34, MRPL48, SLC3A1, CYC1, LGALS3, SFXN4, UQCRB, MT-ATP6, DMAC2L, MRPL55, MRPL15, MICU1, NDUFB10, SLC25A47, UQCC2, MT-ND4, MRPL41, TIMM8B, SUCLG1,
STOML2, CYP24A1, SFXN1, STAT3, TIMM17B, DHFR2, SRC, SLC25A16, COX10, NDUFB8, HMGCS2, ATP5F1A, MRPL40, SCO2, SLC25A2, PGS1, NDUFB4, UQCC1, MRPS22, UQCR10, ATP5ME, CYB5R3, FGR, NME4, BCL2L1,
ATP5PO, COQ10B, MRPS33, CDS2, MTFP1, CYP27A1, TIMM9, SLC25A52, MRPL51, MTARC2, ATP5F1D, NDUFS7, MT-CO1, NDUFA3, MRPS15, AIFM1, SLC25A5, MTCH2, COX8A, L2HGDH, GHITM, UQCRQ, MT-ND5, MRPL35, APOOL,
SLC25A4, APEX2, NNT, PMPCA, PHB1, CPT1A, SLC25A46, COQ10A, NDUFB7, MT-CYB, SLC25A36, ALAS2, CYP11B1, SQOR, GUF1, ABCA8, HSD17B10, NDUFAB1, NDUFS5, SLC25A29, MRPL46, ABCD3, NDUFA9, COQ2, HADHB,
MRPS30, SLC25A40, MRPL52, SLC25A3, SLC25A39, HIGD1A, MT-ATP8, SLC25A20, GPAM, POLG, NDUFB3, MRPS5, NDUFA8, VDAC1, MRPS26, UQCRC1, SPNS1, MT-ND2, COQ7, MRPS18C, IMMP1L, AFG3L2, ATP5F1C, CHCHD3, MRPL32,
MRPL36, AIFM3, MRPS17, SLC25A15, NDUFC1, PMPCB, MRPS14, FECH, TAFAZZIN, MRPS18B, NDUFS2, CPT2, MRPL37, EXOG, TIMM50, SLC25A44, SLC25A21, KGD4, COX8C, NDUFV1, MRPS31, HSPD1, COX4I1, NDUFS1, MRPL27,
ATP5MF, SCO1, COXFA4, EFHD1, SLC25A6, ACAA2, SDHC, NDUFB1, MT-CO2, SFXN5, MRPL39, MRPL2, TIMM10, MRPL49, NDUFB9, MRPS18A, UCP2, ABCB7, SLC25A14, CRLS1, CHCHD6, COX5A, SFXN2, MRPL14, MRPL42,
TTC19, SLC25A53, MRPS10, COX6C, MRPL17, ACAT1, MRPL30, TOMM22, SLC25A1, HMGCL, NDUFAF6, GCDH, NDUFA5, SLC25A12, UQCR11, NDUFA2, UQCRC2, MRPL58, CYCS, DNAJC19, NDUFA11, NDUFS4, YME1L1, DAP3, TK2,
DHRS1, SLC25A28, SLC25A11, GSTK1, MICOS10, FPGS, MRPL22, MT-ND4L, LDHD, MRPS28, ABCB10, PLA2G4A, UQCC3, AURKAIP1, MPV17, MRPL54, SAMM50, ATP5MC1, UQCRH, MRPS9, COX11, COX6A1, MRPS23, NDUFB2, MRPS16,
ALDH18A1, TMEM126A, SDHB, CABS1, IDH2, COX6B1, CPOX, PINK1, MRPS11, SLC25A42, RDH13

Link: http://amigo.geneontology.org/amigo/term/GO:0005743
